# sexually dimorphic behavior variant

Organism: Caenorhabditis elegans
Source: WormBase phenotype annotations

Animals exhibit variations in sex-specific behaviors compared to control.

Genes whose perturbation gives this phenotype (1):
- ins-39 (INSulin related): (allele) WBPaper00066807

Further genes annotated to more specific terms (229):
osm-5, unc-55, cwp-5, F59G1.12, tba-9, ZC247.2, unc-93, F36H5.17, unc-79, bus-2, lin-17, acy-4, vps-18, shl-1, Y41E3.6, egl-14, arl-3, scc-2, lex-1, nssp-86, spk-1, cod-15, bus-18, plc-3, die-1,
unc-20, osm-1, kin-10, pdf-1, lov-1, hcd-1, tba-6, rax-6, eff-1, osm-6, phm-2, dyf-6, ceh-20, cod-2, dyf-5, flp-20, mec-4, unc-43, fbf-2, lin-15A, dpy-19, adt-1, fer-6, egl-5, egl-36,
egl-8, kin-3, rnt-1, Y75B8A.33, F59G1.10, daf-2, stam-1, lin-31, dyf-3, F59G1.4, cod-6, C49C3.11, polq-1, cod-1, eat-4, mec-8, F55A8.7, cod-4, egl-10, cod-7, F56D2.8, kap-1, pkd-2, F17E9.3, egl-2,
flp-10, inpp-5K, ncs-4, asg-2, tax-6, bus-17, cat-1, unc-18, srf-3, lev-9, bar-1, cat-2, egl-45, ogt-1, egl-44, Y110A2AL.7, ZC247.6, madd-2, bus-12, dyf-13, srf-10, lov-3, R102.1, tnt-3, pdfr-1,
F20C5.11, unc-31, fipr-17, rax-5, cil-7, clc-4, egl-43, nssp-59, unc-45, grd-4, T08G5.19, mec-10, kel-3, ZC247.1, dpy-30, mup-4, rax-4, lin-15, emb-26, ceh-10, ser-1, F59G1.13, atp-2, mab-31, cod-5,
osm-3, lin-12, dyf-7, F23A7.1, tbb-4, bus-4, fasn-1, dyf-9, unc-84, unc-7, ceh-60, lin-11, lin-26, tra-2, Y48A6C.12, unc-103, vab-3, asb-1, F16B3.4, daf-19, bas-1, tnt-4, lin-15B, che-14, egl-18,
cog-1, ccpp-1, egl-4, unc-27, lin-39, daf-12, che-3, dyf-1, cod-13, pha-1, frm-8, mab-3, Y48A6C.11, unc-122, cod-14, lin-25, nck-1, sqt-3, sax-2, let-23, che-2, unc-83, egl-27, tps-2, che-12,
che-13, cod-10, che-10, lin-32, bus-8B, daf-6, egl-13, itr-1, dgk-1, daf-10, flp-8, goa-1, mec-1, dyf-4, cogc-1, swm-1, cat-4, hyls-1, lin-4, flp-12, egl-50, fbf-1, lev-11, xbx-1, rax-3,
nssp-78, cod-3, fip-3, lin-1, cil-5, klp-6, egl-19, egl-46, eat-2, cod-12, mup-2, clec-137, lin-13, nphp-1, che-11, basl-1, mab-21, C09G12.5, nphp-4, egl-47, inpp-1, let-60, dyf-11, srz-37, hcd-2,
tnt-2, cod-11, clec-136, klp-11

Identifier: WBPhenotype:0000821
Parent terms: is a organism behavior variant
Child terms with annotated genes: hermaphrodite behavior variant (11); male behavior variant (225)
